# monoatomic cation transport

Organism: Aspergillus nidulans FGSC A4
Source: Gene Ontology annotations
Aspect: biological process
Evidence codes: IBA biological aspect of ancestor; IEA electronic annotation

The directed movement of a monoatomic cation, into, out of or within a cell, or between cells, by means of some agent such as a transporter or pore. Monatomic cations (also called simple cations) are positively charged ions consisting of exactly one atom.

Genes annotated directly (1):
- ANIA_04266 (sodium/calcium exchanger protein): involved in, IBA

Genes annotated directly: involved in, IEA (26):
- ANIA_10155 (cation diffusion facilitator family transporter)
- ANIA_10136 (putative potassium transporter)
- ANIA_10876 (putative di-, tri-valent inorganic cation transporter)
- ANIA_04131 (uncharacterized protein)
- ANIA_02288 (bifunctional K:H/Na:H antiporter NHX1)
- ANIA_01795 (cation diffusion facilitator family transporter)
- ANIA_03117 (putative copper resistance-associated P-type ATPase)
- ANIA_01920 (putative plasma membrane antiporter)
- ANIA_05347 (metal cation transporter MSC2)
- ANIA_05187 (putative Na/H antiporter)
- ANIA_08791 (cation diffusion facilitator family transporter)
- ANIA_01290 (Kha1p)
- ANIA_10982 (putative potassium/sodium P-type ATPase)
- ANIA_00471 (protein vcxA)
- ctpA (protein ygA)
- ANIA_05636 (protein trkA)
- ANIA_01628 (Na(+)-exporting P-type ATPase enaB)
- ANIA_08100 (cation:proton antiporter)
- ANIA_06642 (Na(+)-exporting P-type ATPase enaA)
- ANIA_07510 (hydrogen/calcium exchanger domain-containing protein)
- ANIA_07250 (protein nha1)
- ANIA_05035 (uncharacterized protein)
- ANIA_06986 (calcium/hydrogen antiporter)
- ANIA_07173 (putative membrane bound cation transporter)
- ANIA_08029 (protein trkB)
- ANIA_05821 (hydrogen/calcium exchanger domain-containing protein)

Further genes annotated to more specific terms (248):
ANIA_00042, ANIA_00110, ANIA_00229, ANIA_00233, ANIA_00250, ANIA_00318, ANIA_00357, ANIA_00501, ANIA_00713, ANIA_00773, ANIA_00782, ANIA_00924, ANIA_00938, ANIA_00943, ANIA_01022, ANIA_01076, ANIA_01093, ANIA_01109, ANIA_01133, ANIA_01195, ANIA_01211, ANIA_01276, ANIA_01523, ANIA_01577, ANIA_01797,
ANIA_01830, ANIA_01865, ANIA_01889, ANIA_02218, ANIA_02315, ANIA_02414, ANIA_02466, ANIA_02475, ANIA_02544, ANIA_02584, ANIA_02585, ANIA_02601, ANIA_02614, ANIA_02665, ANIA_02814, ANIA_02827, ANIA_02880, ANIA_02934, ANIA_02947, ANIA_02958, ANIA_02974, ANIA_02977, ANIA_03088, ANIA_03115, ANIA_03168,
ANIA_03199, ANIA_03204, ANIA_03208, ANIA_03209, ANIA_03220, ANIA_03223, ANIA_03231, ANIA_03233, ANIA_03261, ANIA_03357, ANIA_03498, ANIA_03515, ANIA_03681, ANIA_03781, ANIA_03813, ANIA_03836, ANIA_03837, ANIA_03988, ANIA_03990, ANIA_04148, ANIA_04150, ANIA_04277, ANIA_04288, ANIA_04297, ANIA_04478,
ANIA_04508, ANIA_04510, ANIA_04590, ANIA_04621, ANIA_04630, ANIA_04718, ANIA_04814, ANIA_04859, ANIA_04906, ANIA_04990, ANIA_05029, ANIA_05049, ANIA_05050, ANIA_05067, ANIA_05083, ANIA_05088, ANIA_05104, ANIA_05167, ANIA_05263, ANIA_05304, ANIA_05367, ANIA_05394, ANIA_05551, ANIA_05606, ANIA_05629,
ANIA_05633, ANIA_05668, ANIA_05734, ANIA_05743, ANIA_05856, ANIA_05860, ANIA_05880, ANIA_05917, ANIA_06053, ANIA_06071, ANIA_06077, ANIA_06088, ANIA_06098, ANIA_06115, ANIA_06127, ANIA_06216, ANIA_06232, ANIA_06255, ANIA_06299, ANIA_06387, ANIA_06400, ANIA_06412, ANIA_06454, ANIA_06468, ANIA_06481,
ANIA_06631, ANIA_06669, ANIA_06690, ANIA_06805, ANIA_06811, ANIA_06831, ANIA_06834, ANIA_06845, ANIA_06848, ANIA_06923, ANIA_06940, ANIA_06960, ANIA_07067, ANIA_07088, ANIA_07097, ANIA_07119, ANIA_07344, ANIA_07351, ANIA_07518, ANIA_07571, ANIA_07603, ANIA_07662, ANIA_07667, ANIA_07673, ANIA_07826,
ANIA_07866, ANIA_07938, ANIA_07981, ANIA_08021, ANIA_08022, ANIA_08069, ANIA_08084, ANIA_08112, ANIA_08130, ANIA_08219, ANIA_08334, ANIA_08347, ANIA_08394, ANIA_08400, ANIA_08448, ANIA_08464, ANIA_08467, ANIA_08499, ANIA_08536, ANIA_08737, ANIA_08842, ANIA_08864, ANIA_08874, ANIA_08889, ANIA_08956,
ANIA_08966, ANIA_08972, ANIA_09023, ANIA_09107, ANIA_09146, ANIA_09169, ANIA_09173, ANIA_09184, ANIA_09295, ANIA_09472, ANIA_10056, ANIA_10178, ANIA_10203, ANIA_10229, ANIA_10235, ANIA_10250, ANIA_10305, ANIA_10343, ANIA_10626, ANIA_10658, ANIA_10891, ANIA_10893, ANIA_11011, ANIA_11029, ANIA_11037,
ANIA_11107, ANIA_11138, ANIA_11215, ANIA_11251, ANIA_11303, ANIA_11332, ANIA_11347, ANIA_11444, ANID_20000, ANID_20001, ANID_20002, ANID_20004, ANID_20005, ANID_20007, ANID_20008, ANID_20010, ANID_20011, ANID_20012, ANID_20014, ANID_20017, ANID_20018, ANID_20019, atm1, atp4, atp8,
atp9, cch1, fmqE, gem1, hmt1, hxt8, mfsA, mirA, mirB, mirC, mrsA, pmcA, pmcB, pmcC, pmr1, qutD, rip1, sit1, yvc1, zrfA, zrfB, zrfC, zrfD

Identifier: GO:0006812
Parent terms: is a monoatomic ion transport
Child terms with annotated genes: metal ion transport (112); monoatomic cation transmembrane transport (244)
